Organism: Arabidopsis thaliana
Source: Gene Ontology annotations
Aspect: molecular function
Evidence codes: IDA direct assay

Genes annotated directly (1):
- HDA14 (histone deacetylase 14): enables, IDA PMID:22404109

GO term: protein phosphatase 2A binding
Binding to protein phosphatase 2A.
Identifier: GO:0051721
Parent terms: is a protein phosphatase binding
